Enterobacteria phage P4: curated Gene Ontology annotations
Source: UniProt-GOA
Evidence codes: IDA direct assay; IMP mutant phenotype

DNA-templated viral transcription (biological process, GO:0039695)
- int (Integrase): involved in, IMP PMID:16847139

symbiont-mediated activation of host transcription (biological process, GO:1990216)
- psu (Polarity suppression protein): involved in, IDA PMID:1938879

DNA-directed RNA polymerase activity (molecular function, GO:0003899)
- Alpha (Putative P4-specific DNA primase): enables, IDA PMID:1618804
